ZBED5
Homo sapiens, miEAA, NPInter mature

microRNAs (9):
- hsa-miR-1271-3p
- hsa-miR-186-3p
- hsa-miR-188-3p
- hsa-miR-204-3p
- hsa-miR-211-3p
- hsa-miR-212-5p
- hsa-miR-501-3p
- hsa-miR-502-5p
- hsa-miR-6866-3p
